Organism: Xenopus tropicalis
Source: Gene Ontology annotations
Aspect: biological process
Evidence codes: IEA electronic annotation; ISS sequence or structural similarity

Genes annotated directly (1):
- trip12 (thyroid hormone receptor interactor 12): acts upstream of or within, ISS

Genes annotated directly: acts upstream of or within, IEA (5):
lama1, lama2, lama4, lama3, lama5

Further genes annotated to more specific terms (2):
- nr2c2 (nuclear receptor subfamily 2 group C member 2)
- wnt11 (Wnt family member 11)

GO term: regulation of embryonic development
Any process that modulates the frequency, rate or extent of embryonic development.
Identifier: GO:0045995
Parent terms: is a regulation of multicellular organismal development
Regulates: regulates embryo development
Child terms with annotated genes: regulation of gastrulation (1); positive regulation of embryonic development (1)
